Organism: Homo sapiens
Source: UniBind robust binding sites (part 2 of 4)
Method: ChIP-seq peaks with a well-placed motif match, within 1000 bases of a transcription start site; from most of the collection's experiments

Genes with a site, most supported first, continued:
RHBG IQGAP3 TTC24 AL590666.4 AL590666.3 MRPL24 PRCC SH2D2A CD1D ENSG00000227295 TAGLN2 RPL27AP2 PIGM IGSF8 DCAF8 DCAF8-DT ENSG00000275801 ENSG00000274562 USF1 ENSG00000289121 ENSG00000228917 NECTIN4 KLHDC9 UFC1 NDUFS2
ENSG00000289141 FCGR3A DUSP12 OLFML2B HSD17B7 RXRG AL358115.1 TADA1 POU2F1 ENSG00000272205 AL359962.1 GPR161 LOC101928565 AL031726.2 ATP1B1 BLZF1 NME7 CCDC181 RN7SL333P NTMT2 ENSG00000231424 FMO4 DNM3 MIR199A2 ENSG00000230630
SUCO TNFSF4 KLHL20 SERPINC1 RABGAP1L-DT RABGAP1L-AS1 CACYBP LOC105371622 ENSG00000260990 TNR LINC01657 COP1 ENSG00000236021 MIR488 BRINP2 CRYZL2P C1orf220 TOR3A ABL2 ENSG00000227141 ENSG00000229407 TOR1AIP1 AL353708.3 ENSG00000230124 XPR1
KIAA1614 KIAA1614-AS1 STX6 ZNF648 AL355482.1 LINC01686 NPL NMNAT2 ENSG00000289099 TSEN15 C1orf21 C1orf21-DT ENSG00000273004 ENSG00000236025 KCNT2 ENSG00000232824 NR5A2 ENSG00000229220 ZNF281 AC104461.1 GPR25 TMEM9 PKP1 TNNT2 ENSG00000286600
LAD1 AC119427.1 TNNI1 CSRP1-AS1 NAV1 IPO9 IPO9-AS1 SHISA4 ENSG00000232296 GPR37L1 ARL8A PPP1R12B ENSG00000228288 AC098934.4 MGAT4EP ACTG1P25 ENSG00000291234 RABIF PPFIA4 LINC01353 BTG2 BTG2-DT SNRPE AL592146.2 AL592146.1
ETNK2 GOLT1A AC096675.1 CNTN2 TMCC2 LEMD1 SLC60A1 AL713965.1 RAB7B AVPR1B-DT RASSF5 EIF2D CD55 CD46 ENSG00000234219 ENSG00000203709 MIR205 UTP25 ENSG00000203706 HHAT BPNT2P1 RCOR3 AL356310.1 PACC1 AC092803.1
AC092803.4 ATF3 ENSG00000226036 RPS5P4 AL606537.1 ESRRG RRP15 TGFB2 ENSG00000232480 LINC02869 LYPLAL1 LYPLAL1-DT BPNT1 C1orf115 HLX HLX-AS1 ENSG00000227585 DISP1 AL929091.1 CAPN8 CAPN2 DEGS1 LOC101927143 LBR SRP9
EPHX1 AL591895.1 MIR6741 LEFTY2 LINC01703 ENSG00000289348 PARP1 ENSG00000287627 STUM CDC42BPA LOC105373289 WNT9A GUK1 GJC2 LOC124904535 TRIM11 TRIM17 H3-4 H2AC25 H2BC26 RNA5S6 ENSG00000282111 RAB4A RAB4A-AS1 ABCB10
LOC124904546 TTC13 ARV1 TRIM67 TSNAX TSNAX-DT TSNAX-DISC1 ENSG00000287856 DISC1 RPS7P3 MAP3K21 RNU4-77P KCNK1 ENSG00000289305 AL357972.1 SLC35F3 LOC124904553 ENSG00000236244 RPS15P2 AL355472.2 TARBP1 ENSG00000289057 IRF2BP2 ENSG00000289377 LNCATV
ENSG00000233018 RBM34 ENSG00000289114 RPL23AP23 MTND6P14 ENSG00000270710 ENSG00000227236 ENSG00000235371 HEATR1 KRT18P32 FMN2 GREM2 RGS7 LOC124904601 AL359764.2 FH EXO1 ENSG00000288723 ENSG00000213026 MAP1LC3C TUBB8P6 PLD5 LINC02774 AL590483.2 ADSS2
TFB2M CNST SCCPDH AHCTF1 ZNF669 ZNF672 ZNF692 ZNF692-DT ZMYND11 DIP2C-AS1 GTPBP4 AL359878.1 AL731533.1 AL357833.1 ENSG00000229672 KLF6 ENSG00000288755 AL513303.1 LOC107984195 ENSG00000205488 AL732437.1 LOC105376381 ENSG00000270427 ANKRD16 MIR3155A
MIR3155B LOC107984202 TAF3 ENSG00000289920 DHTKD1 CDC123 NUDT5 CAMK1D MIR4480 UCMA BEND7 PRPF18 FRMD4A LOC105376429 CDNF HSPA14 MSANTD7 DCLRE1C ST8SIA6-AS1 RNU6-1212P MIR1915 DNAJC1 AL158211.3 SPAG6 MSRB2
ENSG00000286924 THNSL1 LINC01516 APBB1IP PDSS1 SELENOOLP ENSG00000279212 RNU6-946P LOC124900293 ANKRD26 AL160291.1 RAB18 AL390866.1 AL355501.1 BAMBI LINC00837 ENSG00000271220 SVIL-AS1 LOC105376473 RNU6-908P ENSG00000289386 LOC124902403 RN7SL241P MIR7162 CCND3P1
ENSG00000289412 ENSG00000235113 NRP1 GJD4-AS1 ENSG00000288893 ENSG00000227313 ENSG00000229485 ENSG00000228755 ZNF37BP LINC01518 BMS1 LINC01264 RASGEF1A ENSG00000285712 HNRNPF SNORD3J ZNF487 ENSG00000271173 AL137026.3 TMEM72 RASSF4 TMEM72-AS1 AL353801.3 ZFAND4 MSMB
ANTXRL GPRIN2 ANXA8 ENSG00000270369 MAPK8 ENSG00000279822 WDFY4 FAM170B OGDHL ENSG00000226389 SGMS1 ASAH2B AL589794.2 PHYHIPL CCDC6 CDK1 RHOBTB1 LOC107984236 TMEM26 TMEM26-AS1 RTKN2 REEP3 AC022387.2 LOC105378333 MYPN
HNRNPH3 PBLD RUFY2 DDX50 TSPAN15 MTATP6P23 AIFM2 LRRC20 PALD1 ADAMTS14 AC073176.2 UNC5B CDH23-AS1 PSAP CHST3 ASCC1 ANAPC16 DDIT4-AS1 MCU MYOZ1 PLAU AP3M1 KAT6B AC018511.2 ZNF503
ZNF503-AS2 ENSG00000272692 AC010997.5 MIR606 KCNMA1 DLG5 ENSG00000233871 RPS24 LINC00856 AC012560.1 ZMIZ1 AL512662.2 SFTPD ANXA11 PRXL2A TSPAN14 SH2D4B ENSG00000231082 GHITM AL603756.1 CDHR1 RGR ENSG00000278333 AL844892.2 LOC124902473
RPL7AP8 LDB3 BMPR1A AC067750.1 FAM25A AL138767.1 PAPSS2 PTEN KLLN MLDHR STAMBPL1 CH25H LIPA IFIT2 IFIT5 KIF20B AL157400.3 RPP30 ENSG00000234043 AL731553.1 PCGF5 PPP1R3C FGFBP3 FGFBP3-AS1 ENSG00000221042
IDE KIF11 EXOC6 SLC35G1 PLCE1-AS2 SORBS1 ALDH18A1 TM9SF3 RNA5SP324 PIK3AP1 UBTD1 ANKRD2 MARVELD1 GOLGA7B GOLGA7B-DT CNNM1 ENTPD7 AL133353.1 DNMBP SNORA12 ENSG00000231188 SCD SFXN3 PDZD7 AL133387.1
FBXW4 AC010789.2 FGF8 KCNIP2 ARMH3 LDB1 FBXL15 SLC68A1 ENSG00000166272 CNNM2 LOC107984265 PDCD11 ATP5MK ENSG00000289972 SFR1 GSTO2 MIR4482 ENSG00000228261 ITPRIP ADD3 ADD3-AS1 GPAM HSPA12A ENO4 MIR3663
EMX2 PRLHR CACUL1 NANOS1 LINC03036 SFXN4 MIR4681 TIAL1 MCMBP NACAP2 LINC01561 NSMCE4A AC063960.1 PLEKHA1 HTRA1 ENSG00000285955 IKZF5 ACADSB LINC02641 ENSG00000231138 ENSG00000213438 CHST15 OAT LHPP AL731577.1
ENSG00000214297 EDRF1 EDRF1-DT AL158835.2 ENSG00000213170 PTPRE ENSG00000285615 ENSG00000283141 ENSG00000287997 ENSG00000230098 LRRC27 STK32C AL451069.2 LINC02870 ENSG00000226900 ADGRA1 MIR202HG MIR202 AL592071.1 TUBGCP2 ZNF511 ZNF511-PRAP1 CALY ENSG00000289568 IFITM1
IFITM3 AC136475.5 AC136475.9 PKP3 HRAS RASSF7 LMNTD2-AS1 IRF7 CDHR5 DRD4 AP006621.2 CEND1 PANO1 CD151 ENSG00000198788 TOLLIP-DT BRSK2 MOB2 KRTAP5-6 IFITM10 CTSD AC068580.5 ENSG00000230080 SYT8 IGF2
TSPAN32 C11orf21 TSSC4 TRPM5 ENSG00000276105 ENSG00000276494 PHLDA2 ZNF195 MMP26 ENSG00000221031 ENSG00000285498 CCKBR TRIM3 RRP8 ILK TAF10 PPFIBP2 NLRP10 EIF3F STK33 TRIM66 AKIP1 TMEM9B ENSG00000254860 NRIP3
NRIP3-DT DENND5A LINC02709 ENSG00000254554 ADM IRAG1 DKK3 MICAL2 MIR6124 TEAD1 CYP2R1 CALCA NUCB2 MYOD1 SERGEF ENSG00000255254 SAA3P LDHC ENSG00000254966 MRGPRX5P PRMT3 ENSG00000254906 SVIP AC006299.1 FIBIN
LIN7C BDNF-AS ENSG00000254489 DNAJC24 DCDC1 QSER1 TCP11L1 ENSG00000254537 LMO2 CAPRIN1 LOC101929918 NAT10 ABTB2 CAT FJX1 AC090692.3 AC090692.1 LDLRAD3 RAG1 TRAF6 ENSG00000280331 ENSG00000255563 ALKBH3 ENSG00000246250 ACCSL
AC010768.2 TSPAN18-AS1 AC044839.2 LINC02716 AC068385.1 LARGE2 CREB3L1 MDK LRP4 SLC39A13-AS1 PSMC3 RAPSN PTPMT1 KBTBD4 NDUFS3 FAM180B AGBL2 NUP160 OR4C1P OR5G3 ENSG00000290749 LRRC55 SLC43A3 RTN4RL2 SERPING1
SELENOH ENSG00000254732 GLYAT FAM111B ENSG00000289635 FAM111A FAM111A-DT LOC100422399 OSBP MRPL16 MS4A8 TMEM109 TMEM109-DT ENSG00000256196 VWCE TKFC DDB1 CPSF7 SDHAF2 ENSG00000256591 AP003559.1 DAGLA RAB3IL1 RPS2P37 LINC02733
SCGB1D1 AP001363.1 AP001363.2 EEF1G ZBTB3 MIR6748 STX5-DT TEX54 CHRM1-AS1 CHRM1 ENSG00000285388 PLAAT3 ATL3 RTN3 NAA40 COX8A ENSG00000256100 OTUB1 AP006333.2 MACROD1 DNAJC4 CATSPERZ ESRRA PRDX5 MIR7155
RPS6KA4 LINC02724 ENSG00000289058 MAP4K2 EHD1 RPS16P6 ATG2A BATF2 ARL2 ARL2-SNX15 NAALADL1 ENSG00000278952 MRPL49 FAU MIR6751 SYVN1 SLC22A20P POLA2 ENSG00000285816 AP000944.6 CDC42EP2 LOC105369344 TIGD3 ENSG00000289231 ENSG00000290057
NEAT1 ENSG00000277599 ENSG00000278050 ENSG00000278144 ENSG00000275948 ENSG00000289883 MALAT1 SCYL1 ENSG00000279093 FAM89B EHBP1L1 ENSG00000289339 ENSG00000290026 SIPA1 RN7SL309P MUS81 C11orf68 DRAP1 SF3B2 YIF1A AP001107.3 CD248 RNU1-84P AP001107.5 NPAS4
MRPL11 PELI3 DPP3 ENSG00000255517 ZDHHC24 ACTN3 RBM4B TOP6BL LRFN4 PC RHOD AP001885.2 CARNS1 ENSG00000255949 GPR152 CABP4 PITPNM1 CDK2AP2 ENSG00000289343 ACY3 ENSG00000289908 AP002807.1 CHKA ENSG00000255236 KMT5B
NDUFA3P2 GAL CPT1A IGHMBP2 MRPL21 AP003071.4 LOC338694 MYEOV ENSG00000260877 RNU6-1175P ENSG00000254417 ANO1 ENSG00000236262 SHANK2-AS3 AP003783.1 DHCR7 DHCR7-DT RNF121 XNDC1N XNDC1N-ZNF705EP-ALG1L9P NUMA1-AS1 LAMTOR1 FOLR3P1 FOLR1 CLPB
PDE2A-AS1 AP003065.2 FCHSD2 P2RY2 LOC124902709 ARHGEF17-AS1 FAM168A RAB6A AP002770.1 MRPL48 PAAF1 COA4 DNAJB13 ENSG00000256189 P4HA3 P4HA3-AS1 PGM2L1 AP001372.1 AP001085.1 ZDHHC20P3 ARRB1 KLHL35 AP003119.1 ENSG00000254988 CAPN5
MYO7A AQP11 KCTD14 GAB2 AP002768.1 TENM4 COX6A1P4 PRCP DDIAS PCF11 CCDC90B SYTL2 CCDC83 ENSG00000279742 ME3 PRSS23 OR7E2P RAB38 CTSC LOC101929174 CHORDC1 ENSG00000280367 ENSG00000261645 ENSG00000279684 TAF1D
BKGD ENSG00000284057 PANX1 FUT4 ENSG00000270689 ENSG00000245552 CEP57 AP000779.1 MIR1260B MAML2 MMP7 DCUN1D5 DYNC2H1 AASDHPPT KBTBD3 SLC35F2 RAB39A CUL5 AP003307.1 ACAT1 AP002433.1 POGLUT3 C11orf87 ENSG00000255093 LAYN
ALG9 CFAP68 FDXACB1 ENSG00000258529 C11orf52 DLAT TIMM8B SDHD ENSG00000255292 LINC02763 NCAM1 TTC12 TTC12-DT NNMT REXO2 CADM1 ENSG00000236437 ENSG00000278945 BUD13 BUD13-DT ZPR1 AP006216.3 APOC3 ENSG00000235910 PAFAH1B2
ENSG00000254678 SIDT2 TAGLN ENSG00000280143 ENSG00000279586 LOC105369515 FXYD2 IL10RA TMPRSS4 SMIM35 MPZL3 ATP5MG AP001267.1 ENSG00000285827 KMT2A AP001267.2 ENSG00000255239 DDX6 AP004609.3 RN7SL688P SLC37A4 HYOU1 HMBS DPAGT1 DRC12
LOC124900316 USP2 USP2-AS1 AP001360.3 LINC02744 TRIM29 POU2F3 ARHGEF12 LOC101929227 SORL1 MIR100HG UBASH3B AP002762.3 OR4D5 OR10S1 VWA5A ESAM CCDC15 CCDC15-DT AP001007.2 PKNOX2 PKNOX2-DT HYLS1 RN7SL351P DCPS
ST3GAL4 ENSG00000257271 ENSG00000289398 ETS1 MIR6090 KCNJ5 TMEM45B ZBTB44 ZBTB44-DT ENSG00000254842 SNX19 OPCML AP004606.1 LINC02731 GLB1L2 AP001999.3 AP001999.2 LINC02706 SLC6A12-AS1 CCDC77 WNK1 LRTM2 LINC00940 ENSG00000256721 AC005414.1
TEX52 LOC124902860 TSPAN9 PRMT8 THCAT155 ENSG00000272921 KCNA6-AS1 ENSG00000256417 ENSG00000255983 NTF3 CD9 PLEKHG6 TNFRSF1A SCNN1A LTBR ENSG00000256913 NCAPD2 MRPL51 COPS7A AC125494.3 ENSG00000288814 RN7SL380P GPR162 GNB3 TPI1
ENO2 ATN1 ENSG00000257078 AC018653.3 PEX5 NECAP1 ENSG00000279865 LINC02449 ENSG00000284687 CLEC4E AC092746.1 LOC124900334 AICDA M6PR ENSG00000255958 KLRK1-AS1 YBX3 IQSEC3P2 LRP6 MANSC1 BORCS5 LOH12CR2 ENSG00000290048 CREBL2 DDX47
RPL37AP9 AC007527.1 ATF7IP ENSG00000244573 ENSG00000290040 PLBD1 PLBD1-AS1 LMO3 ENSG00000255892 AEBP2 LDHB ENSG00000285854 CMAS ENSG00000250166 SOX5 IRAG2 KRAS AC019209.1 SSPN INTS13 FGFR1OP2 TM7SF3 MED21 BMAL2 REP15
PTHLH FAR2 FAR2-AS1 ERGIC2 TMTC1 CAPRIN2 LINC00941 AC010198.1 TSPAN11 BICD1 BICD1-AS1 RNU6-494P PKP2 CPNE8 ENSG00000257718 LOC100421126 CNTN1 PDZRN4 AC090630.1 PRICKLE1 TMEM117 LOC100294713 LOC100419293 AC009248.2 SLC38A2
SLC38A2-AS1 SLC38A4-AS1 RAPGEF3 SLC48A1 AC121338.1 VDR TMEM106C ENSG00000279840 ENSG00000257885 OR5BT1P OR5BS1 KANSL2 ADCY6 ADCY6-DT RND1 AC011603.3 PRKAG1 TUBA1C ENSG00000258101 ENSG00000291295 PRPH PRPF40B FAIM2 AQP2 RACGAP1
SMARCD1 GPD1 COX14 AC074032.1 ATF1 TMT1A ENSG00000289695 HIGD1C SLC11A2 LETMD1 DAZAP2 GALNT6 SLC4A8-AS1 AC068987.1 ANKRD33 TAMALIN NR4A1 AC025259.1 ENSG00000257137 LINC00592 KRT7-AS KRT83 KRT85 ENSG00000258253 KRT75
KRT5 KRT73-AS1 ENSG00000258120 KRT79 ENSG00000257389 KRT78 ENSG00000241146 KRT8 KRT18 TNS2 IGFBP6 CSAD ZNF740 RARG SLC61A1 AAAS PRR13 ENSG00000257379 PCBP2 CALCOCO1 MIR196A2 AC023794.6 HNRNPA1 ENSG00000289154 MIR148B
ENSG00000258086 AC079313.2 ENSG00000289854 OR10P1 TMT1B ITGA7 RDH5 GDF11 AC073487.1 PYM1 DGKA RAB5B SUOX ZC3H10 MYL6B MYL6 ENSG00000144785 CNPY2 STAT2 SPRYD4 GLS2 ENSG00000285528 BAZ2A RN7SL809P ENSG00000285625
ENSG00000273536 ENSG00000278400 RDH16 LOC390332 ZBTB39 TAC3 STAT6 LRP1-AS LOC124902947 MIR6758 OS9 MIR6759 CYP27B1 ENSG00000257953 CTDSP2 LINC03235 ATP23 USP15 MIR6125 PPM1H KICS2 ENSG00000243024 LOC124903098 TBC1D30 AC025262.4
LEMD3 LOC124902953 MSRB3 LINC02454 HMGA2 TMBIM4 ENSG00000228144 ENSG00000251301 SLC35E3 YEATS4 LRRC10 BEST3 CNOT2 PRANCR KCNMB4 TSPAN8 ZFC3H1 THAP2 LOC100128674 ATXN7L3B AC025257.1 ENSG00000188646 PHLDA1 PHLDA1-AS1 BBS10
ZDHHC17 CSRP2 AC124784.1 ENSG00000257199 PAWR ENSG00000258048 PPP1R12A-AS1 METTL25 CCDC59 LRRIQ1 TSPAN19 MGAT4C ENSG00000242850 KITLG LOC105369885 DUSP6 AC024909.1 ENSG00000139323 GALNT4 POC1B-GALNT4 ENSG00000270344 ATP2B1 ATP2B1-AS1 MRPL2P1 RNU6-148P
LINC02404 AC123512.1 BTG1 ENSG00000245904 LINC02391 ENSG00000205056 ENSG00000257512 MRPL42 SOCS2 SOCS2-AS1 CRADD ENSG00000257360 AC073655.2 CEP83 CEP83-DT TMCC3 NDUFA12 VEZT FGD6 ENSG00000289510 USP44 AC007298.1 RN7SKP11 AC007656.2 ENSG00000257920
AC069437.1 RN7SL176P ACTR6 ENSG00000257489 GOLGA2P5 ANO4 ENSG00000258033 UTP20 ENSG00000202249 RNA5SP367 ENSG00000258230 HSP90B1 TTC41P MIR3652 TDG UQCC6 ENSG00000288744 TXNRD1 CHST11 ENSG00000289557 SLC41A2 C12orf75 ENSG00000257611 TCP11L2 POLR3B
CRY1 AC078929.1 ABTB3 PWP1 ENSG00000257129 SSH1 ALKBH2 MVK MMAB TRPV4 MIR4497 AC084876.1 GIT2 ENSG00000286220 ENSG00000290863 ATP2A2 ENSG00000289311 ANAPC7 ARPC3 VPS29 RAD9B ENSG00000278993 PPP1CC ENSG00000279925 RNA5SP373
PHETA1 LINC02356 SH2B3 ALDH2 ERP29 TMEM116 NAA25 HECTD4 PTPN11 DRC10 TPCN1 SLC8B1 ENSG00000257359 ENSG00000257683 LINC00173 MAP1LC3B2 AC125603.3 SPRING1 RNFT2 RFC5 AC131159.1 TAOK3 LINC02440 RNA5SP374 LOC124900328
SRRM4 HSPB8 ENSG00000256311 PRKAB1 PRKAB1-AS1 BICDL1 GCN1 RPLP0 PXN-AS1 PXN ENSG00000123009 SIRT4 MSI1 ENSG00000239881 AC003982.1 TRIAP1 GATC COQ5 CABP1 ACADS SPPL3 LOC124900320 ENSG00000223538 P2RX4 CAMKK2
RNF34 KDM2B ORAI1 ENSG00000286586 TMEM120B LRRC43 DIABLO LOC128125816 VPS33A ENSG00000256861 CLIP1 ENSG00000289831 DENR ENSG00000280138 VPS37B MTRFR KMT5A RILPL2 SNRNP35 AC145423.3 GTF2H3 EIF2B1 TCTN2 CCDC92 AC068790.6
ENSG00000178882 ENSG00000279121 ENSG00000278973 ENSG00000280444 ENSG00000279087 LOC124903045 RNU6-927P UBC BRI3BP ENSG00000279233 LINC00939 LINC02826 ENSG00000255900 ENSG00000278866 ENSG00000279171 AC140121.1 SLC15A4 AC108704.1 GLT1D1 LINC02418 AC135388.1 ENSG00000256906 ENSG00000279650 STX2 RAN
ENSG00000280002 ENSG00000230294 AC140118.1 ENSG00000280319 ENSG00000279153 AC117500.6 RNA5SP378 EP400 ENSG00000256804 AC148477.4 ENSG00000280287 PGAM5 RNA5SP379 ENSG00000250790 ZNF26 ZNF140 PSPC1 GJA3 GJB6 MIR4499 CRYL1 EEF1AKMT1 ENSG00000215571 LINC00539 ENSG00000230022
FGF9 ENSG00000289860 ENSG00000289217 SACS-AS1 LINC00327 ENSG00000289332 SPATA13 ENSG00000273167 MIR2276 PARP4 ENSG00000231417 ELOBP1 LOC105370122 RBBP8P2 RNU6-70P ENSG00000229609 GTF3A MTIF3 ENSG00000289827 LNX2 ENSG00000186184 PDX1 PAN3 ENSG00000261485 LINC00297
ENSG00000122043 HSPH1 ENSG00000290234 N4BP2L1 PDS5B STARD13 AL627232.1 ENSG00000234535 ENSG00000288767 NBEA SPART-AS1 SPART H2ACP1 RFXAP TRPC4 ENSG00000287477 UFM1 LINC00571 ENSG00000225221 WBP4 DGKH CCDC122 LACC1 ENSG00000226519 ENSG00000289852
LINC00330 AL359706.1 COG3 ERICH6B SIAH3 ENSG00000230243 LRCH1 SUCLA2 NUDT15 MED4 RCBTB2 AL157813.1 ENSG00000289900 FNDC3A AL161421.1 SPRYD7 WDFY2 CKAP2 CKAP2-DT ENSG00000234421 ENSG00000225249 LOC124903236 DACH1 DIS3 PIBF1
AL353660.1 RNY1P5 TBC1D4 UCHL3 ENSG00000261553 LMO7-AS1 ENSG00000287018 SLAIN1 MIR3665 OBI1-AS1 RBM26 RBM26-AS1 AL355481.1 SLITRK5 AL354811.1 TGDS OXGR1 IPO5 FARP1 DOCK9 ENSG00000260992 UBAC2 UBAC2-AS1 PCCA ENSG00000274605
NALCN ERCC5 DAOA EFNB2 TNFSF13B ENSG00000223617 LINC03082 COL4A2-AS1 ENSG00000289010 NAXD-AS1 ANKRD10 AL442128.2 ENSG00000233644 ARHGEF7 LINC00354 TUBGCP3 F10-AS2 PCID2 CUL4A LAMP1 ADPRHL1 TFDP1 ATP4B ENSG00000233695 ENSG00000260910
RASA3 CDC16 CHAMP1 TEP1 KLHL33 PIP4P1 PNP RNASE8 NDRG2 METTL3 SALL2 TRAJ51 TRAJ45 TRAJ44 RPL26P2 SLC7A7 RBM23 ENSG00000237054 PRMT5 PRMT5-DT CDH24 LOC105370705 SLC7A8 RNU6-1138P BCL2L2
PPP1R3E EFS ENSG00000157306 ZFHX2 THTPA BRD7P1 ENSG00000258887 CARMIL3 PSME1 EMC9 IRF9 GMPR2 NEDD8 NEDD8-MDP1 RABGGTA AL096870.6 AL096870.8 STXBP6 ENSG00000257986 NOVA1 NOVA1-DT ENSG00000258038 AL133372.2 COCH ENSG00000258968
HECTD1 RPL23AP8 CFL2 ENSG00000258493 SRP54 ENSG00000258704 PSMA6 AL133304.3 LINC00609 AL162511.1 SFTA3 PAX9 RNU6-273P FOXA1 TTC6 AL359233.1 LINC00639 ENSG00000258671 FBXO33 LOC105370460 ENSG00000258387 DOCK11P1 PRPF39 PRPF39-DT FANCM
LRR1 RPS29 RPL36AL MGAT2 KLHDC2 SOS2 ATL1 ENSG00000258491 NIN AL133485.3 ENSG00000258537 GNG2 STYX AL365295.1 AL163953.1 BMP4 CDKN3 CNIH1 SOCS4 WDHD1 LGALS3 KTN1 KTN1-AS1 TMEM260 LOC124903324
AL355834.2 PSMA3 ARID4A PSMA3-AS1 DACT1 DAAM1 JKAMP L3HYPDH PPM1A RPL37P5 ENSG00000258952 SIX4 RNU6-398P PRKCH ENSG00000186369 AL390816.2 RHOJ SYNE2 ESR2 AL161756.1 MTHFD1 ENSG00000234911 AKAP5 ZBTB25 ZBTB1
ENSG00000288779 RAB15 FNTB MAX PALS1 PLEK2 MIR5694 PLEKHH1 ARG2 ZFYVE26 RPL7AP5 ENSG00000287913 LOC107984709 ENSG00000258967 ACTN1 ENSG00000242293 EXD2 GALNT16 AL359317.1 CCDC177 SUSD6 ENSG00000274397 ENSG00000258689 MAP3K9 MAP3K9-DT
DCAF4 PAPLN AC005225.2 MIR4505 ALDH6A1 LIN52 NPC2 ISCA2 PGF EIF2B2 ACYP1 ZC2HC1C TMED10 AL691403.2 FOS BATF TTLL5 ERG28 RPL22P2 AF111169.2 ENSG00000243225 LINC02288 ZDHHC22 SNW1 SLIRP-OT1
ADCK1 ENSG00000205579 ENSG00000242163 ENSG00000258675 ENSG00000259032 ENSG00000258752 TDP1 KCNK13 AL512791.1 AL139193.1 ENSG00000287663 RNU7-30P DGLUCY TRIP11 ATXN3 GOLGA5 CCDC197 DDX24 IFI27L1 IFI27 SERPINA6 SERPINA1 ENSG00000289541 SERPINA9 AL049839.3
AL121612.1 DICER1 ENSG00000287111 SYNE3-AS1 SCARNA13 GLRX5 LOC124903372 TUNAR ATG2B GSKIP AK7 PAPOLA ENSG00000260806 VRK1 LINC01550 ENSG00000235785 BCL11B CCDC85C CYP46A1 ENSG00000258666 RN7SKP92 AL163974.1 LINC00523 MEG3 AL117190.2
MIR337 MIR665 ENSG00000275134 SNORD114-7 LOC105370670 LINC02285 LOC124903386 AL355836.2 DIO3 PPP2R5C ENSG00000259088 AL118558.3 ENSG00000289482 MOK ZNF839 CINP TECPR2 ANKRD9 MIR4309 ENSG00000289917 ENSG00000259717 ENSG00000270705 AL161669.3 MARK3 RNU7-160P
BAG5 COA8 ENSG00000256500 ENSG00000246451 XRCC3 ENSG00000270591 AL132712.1 RD3L AL512357.2 ENSG00000213159 ZBTB42 ENSG00000279140 CEP170B PLD4 CLBA1 AL512356.5 PACS2 MTA1 MTA1-DT AL928654.2 CRIP2 CRIP1 TEDC1 ENSG00000230157 ENSG00000234402
IGHA1 IGHJ2 IGHJ3P IGHJ2P IGHJ4 IGHJ5 IGHJ3 IGHV3-22 IGHVIII-25-1 ENSG00000258628 NIPA2 CYFIP1 MIR4508 MKRN3 NDN SNORD115-22 ATP10A LINC00929 GABRB3 ENSG00000234664 TJP1 AC022613.2 RN7SL469P ARHGAP11B-DT ARHGAP11B
RN7SL82P RNU6-466P MTMR10 ENSG00000259720 TRPM1 LINC02352 LINC03034 OTUD7A LOC105370759 AVEN KATNBL1 EMC4 LPCAT4 ZNF770 TSLIG3B THBS1 ENSG00000276107 ENSG00000137843 PAK6-AS1 INAFM2 PHGR1 KNSTRN CCDC32 RMDN3 GCHFR
VPS18 CHAC1 OIP5 NUSAP1 TYRO3 MGA SPTBN5 PLA2G4E PLA2G4F SNAP23 HAUS2 LRRC57 ENSG00000285942 TTBK2 TMEM62 CCNDBP1 AC068724.1 LOC124903478 EPB42 TGM7 AC009852.1 TP53BP1 RNU6-554P RNU6-353P ELL3
SERF2 HYPK MFAP1 FRMD5 GOLM2 ENSG00000289277 B2M PATL2 ENSG00000259418 AC051619.6 AC051619.8 ENSG00000259433 GATM BLOC1S6 ENSG00000260170 SEMA6D SLC12A1 MYEF2 CTXN2 SECISBP2L RN7SL307P SLC27A2 USP8 AP4E1 ENSG00000273674
SCG3 TMOD2 LYSMD2 AC026770.1 RPS13P8 ENSG00000259709 GNB5 ENSG00000259577 MYO5C ARPP19 ONECUT1 ENSG00000259301 RSL24D1 CCPG1 PIERCE2 DNAAF4 DNAAF4-CCPG1 MNS1 LINC01413 RPS13P7 MINDY2 MINDY2-DT ENSG00000259353 ENSG00000259738 SLTM
MIR2116 LDHAL6B RPL21P114 ANXA2 ICE2 RORA-AS1 AC107905.1 LOC101928850 ENSG00000259675 ENSG00000259564 C2CD4A C2CD4B ENSG00000291297 ENSG00000291020 TPM1 ENSG00000259498 RPS27L ENSG00000259459 USP3 USP3-AS1 CSNK1G1 ANKDD1A SLC51B AC013553.3 CILP
RNU6-19P DENND4A AC116913.1 LCTL SMAD3-AS1 C15orf61 IQCH-AS1 MAP2K5 MAP2K5-DT ENSG00000260007 FEM1B ENSG00000260657 CORO2B RPLP1 TLE3 AC026583.1 NR2E3 PKM PARP6 CELF6 ENSG00000273025 LOC646665 LOC100420930 ADPGK ADPGK-AS1
ENSG00000260469 LOC124903523 STRA6 CCDC33-AS1 CYP11A1 SEMA7A ARID3B EDC3 ULK3 SCAMP2 PPCDC ENSG00000260357 ENSG00000291229 NEIL1 ENSG00000275645 SIN3A SNUPN ENSG00000260235 IMP3 AC105020.6 SNX33 RN7SL319P DNM1P49 UBE2Q2 FBXO22
ENSG00000259581 SCAPER PSTPIP1 ADAMTS7P3 ENSG00000290667 AC104758.2 TBC1D2B SH2D7 RPL18P11 ENSG00000290426 ENSG00000261303 ANKRD34C MINAR1 ENSG00000260674 ST20-MTHFS ENSG00000288604 ENSG00000270919 MIR5572 LOC105370921 AC023034.1 ENSG00000259637 WHAMM C15orf40 ENSG00000288850 ENSG00000260608
BNC1 UBE2Q2P1 LINC00933 ENSG00000291028 ENSG00000176700 ENSG00000291159 WDR73 AC115102.1 ZNF592 ENSG00000291212 AC021739.5 ENSG00000259416 MIR1276 ENSG00000259195 MIR548AP AGBL1 LOC102724452 MRPS11 MRPL46 LINC01586 ENSG00000259489 KIF7 MESP1 ARPIN ARPIN-AP3S2
SEMA4B ENSG00000228998 RN7SL736P CRTC3 BLM CRTC3-AS1 FURIN FES ENSG00000275929 ST8SIA2 AC106028.3 ENSG00000272888 ENSG00000288872 NR2F2 SCDAL ENSG00000251209 PGPEP1L LUNAR1 SYNM ENSG00000259475 AC084855.1 ENSG00000259356 SPATA41 AC090907.1 SNRPA1
SNRPA1-DT LINC02348 TM2D3 RHBDF1 ENSG00000278995 MPG HBA1 ENSG00000290010 LUC7L ENSG00000286901 AL023881.1 ENSG00000230428 MIR5587 ENSG00000282907 RHOT2 STUB1 STUB1-DT ENSG00000279441 METRN ANTKMT HAGHL RPUSD1 CHTF18 AC009041.1 AC120498.8
TPSD1 ENSG00000260991 TPSP2 UNKL UNKL-AS1 PERCC1 CCDC154 AL031600.3 TMEM204 ENSG00000280062 IFT140 ENSG00000280231 AL133297.1 LOC105371046 JPT2 MAPK8IP3 AL031717.1 RPS2 ENSG00000255198 ENSG00000255513 SNORA78 TBL3 ENSG00000277602 NOXO1 NPW
NHERF2 AC009065.5 AC009065.7 DNASE1L2 AC009065.1 RNPS1 ENSG00000260778 ABCA3 ABCA17P TEDC2-AS1 AC106820.4 ENSG00000260272 ATP6V0C ENSG00000259784 AMDHD2 MIR3178 PRSS27 SRRM2-AS1 SRRM2 LOC101929566 KREMEN2 AC004233.2 BICDL2 IL32 AC108134.3
LOC124903629 ZNF205 ENSG00000228146 TIGD7 ZNF75A ZNF597 AC004494.1 TRAP1 LOC105371062 LINC01569 ENSG00000288935 GLIS2 GLIS2-AS1 ENSG00000280063 CORO7-PAM16 CORO7 HMOX2 NMRAL1 CDIP1 C16orf96 MGRN1 SMIM22 AC020663.2 PPL SEC14L5
RBFOX1 ENSG00000261319 ENSG00000140650 TMEM186 CARHSP1 CARHSP1-DT USP7-AS1 ENSG00000261647 CIITA CLEC16A RMI2 LOC105371083 LITAF GSPT1 LOC124900383 ENSG00000278979 MRTFB MIR365A MIR193BHG LINC02130 PARN NTAN1 BMERB1 MYH11 SPRING1P3
AC009152.1 COQ7 COQ7-DT SYT17 ENSG00000259925 KNOP1 IQCK GPRC5B GPR139 ACSM5 DCUN1D3 AC008551.1 CRYM ABCA15P MIR3680-1 LOC124900577 UQCRC2 AC092119.2 EEF2K POLR3E ENSG00000280400 AC099482.1 SCNN1B COG7 LOC124903667
GGA2 UBFD1 EARS2 NDUFAB1 PALB2 DCTN5 LOC124900377 ARHGAP17 ENSG00000262587 LCMT1P1 AC133552.5 IL4R XPO6 ENSG00000250982 SBK1 LOC124903670 ENSG00000288656 ENSG00000289755 ENSG00000289756 ATXN2L AC145285.6 MIR4721 SH2B1 TUFM RABEP2
LAT ENSG00000260908 ENSG00000289080 ENSG00000198106 ENSG00000289029 SLC7A5P1 ENSG00000288632 QPRT MAZ AC009133.4 PAGR1 CDIPT CDIPTOSP AC120114.2 SEZ6L2 HIRIP3 INO80E DOC2A LOC112694756 ALDOA AC093512.1 YPEL3 YPEL3-DT CORO1A ENSG00000261416
MIR4518 ZNF747 ZNF747-DT ENSG00000261459 ENSG00000260678 ENSG00000288983 PRR14 FBRS ENSG00000282034 RNF40 CFAP119 FBXL19 FBXL19-AS1 SETD1A AC135048.3 HSD3B7 ENSG00000279196 STX4 AC135050.4 ZNF646 ENSG00000280160 TRIM72 ZNF843 AC026471.3 RUSF1
RUSF1-DT CLUHP3 RBM22P13 ENSG00000260584 AGGF1P8 SHCBP1 ENSG00000260782 AC096996.3 ABCC11 LONP2 LOC105371240 LOC100130602 HEATR3 ENSG00000259843 AC007610.2 LOC124903770 ENSG00000260249 AC025810.1 LINC02128 AC137494.1 CHD9NB CHD9 AKTIP RPGRIP1L FTO
AC106742.1 LPCAT2 GNAO1 MIR3935 MT3 MT2A ENSG00000260549 ENSG00000291105 MT1E MT1B AC012181.2 NLRC5 RSPRY1 PSME3IP1 PLLP CX3CL1 CIAPIN1 COQ9 DOK4 ENSG00000260828 KATNB1 AC092118.2 MIR6772 KIFC3 MMP15
CFAP20 ENSG00000260927 ENSG00000260186 CNOT1 ENSG00000261178 AC092138.2 AC012325.1 BEAN1-AS1 CMTM4 AC018557.3 DYNC1LI2 DYNC1LI2-DT TERB1 RRAD PHAF1 HSF4 NOL3 ELMO3 ENSG00000280163 FHOD1 ENSG00000262691 LRRC36 KCTD19 HSD11B2 AC027682.6
ENSG00000280214 ACD THAP11 NUTF2 NRN1L PSKH1 MIR6773 ESRP2 AC020978.4 ENSG00000279693 SMPD3 AC099521.3 CDH3 CDH3-AS1 CDH1 PDF NIP7 COG8 CYB5B WWP2 NPIPB14P ENSG00000260537 FCSK MTSS2 ENSG00000260156
VAC14-AS1 HYDIN ZNF23 ENSG00000247324 TAT-AS1 PHLPP2 AC009097.3 AP1G1 ATXN1L ZNF821 AC009127.1 ENSG00000261774 HCCAT5 MLKL FA2H CTRB2 CTRB1 ENSG00000280152 AC009163.4 ENSG00000291051 CHST5 MON1B NUDT7 AC027279.2 ENSG00000259867
C16orf46 ENSG00000245059 BCO1 MIR6504 ENSG00000279681 ENSG00000279841 AC099524.1 ENSG00000289733 SDR42E1 HSBP1 CDH13-AS2 ENSG00000288849 MLYCD ENSG00000260932 OSGIN1 NECAB2 MEAK7 KLHL36 CRISPLD2 AC025280.3 ENSG00000260340 CIBAR2 LINC02139 GSE1-AS1 RN7SL381P
CLMB MTHFSD FLJ30679 FOXC2 ENSG00000260944 LOC101928682 JPH3 KLHDC4 ENSG00000260498 AC126696.1 SLC7A5 CA5A BANP AC134312.1 ENSG00000289563 SNAI3-AS1 SNAI3 RNF166 CTU2 AC138028.6 ENSG00000224888 PIEZO1-AS1 CDT1 GALNS TRAPPC2L

Transcription factor: ASCL1 (achaete-scute family bHLH transcription factor 1)
